Receptor Clustering (GO:0043113)
Homo sapiens, Enrichr library GO Biological Process 2026

Set type: genes annotated to a Gene Ontology biological process
Resource: http://www.geneontology.org/

Genes (26):
- AGRN (agrin)
- CD53 (CD53 molecule)
- DLG1 (discs large MAGUK scaffold protein 1)
- DLG2 (discs large MAGUK scaffold protein 2)
- DLG3 (discs large MAGUK scaffold protein 3)
- DNAJA3 (DnaJ heat shock protein family (Hsp40) member A3)
- DVL1 (dishevelled segment polarity protein 1)
- FLNA (filamin A)
- ITGA4 (integrin subunit alpha 4)
- ITGAL (integrin subunit alpha L)
- ITGB1BP1 (integrin subunit beta 1 binding protein 1)
- ITGB2 (integrin subunit beta 2)
- ITGB7 (integrin subunit beta 7)
- LRP4 (LDL receptor related protein 4)
- LRRC7 (leucine rich repeat containing 7)
- MADCAM1 (mucosal vascular addressin cell adhesion molecule 1)
- MAGI2 (membrane associated guanylate kinase, WW and PDZ domain containing 2)
- MUSK (muscle associated receptor tyrosine kinase)
- NLGN1 (neuroligin 1)
- NRXN1 (neurexin 1)
- NRXN2 (neurexin 2)
- PICK1 (protein interacting with PRKCA 1)
- PIGR (polymeric immunoglobulin receptor)
- PTN (pleiotrophin)
- SCRIB (scribble planar cell polarity protein)
- THY1 (Thy-1 cell surface antigen)
